Organism: Caenorhabditis elegans
Source: WormEnrichr library GO Biological Process AutoRIF
Set type: genes linked to the term through PubMed papers that mention both

Genes (77):
- gcy-14 (Receptor-type guanylate cyclase gcy-14)
- tax-6 (Serine/threonine-protein phosphatase 2B catalytic subunit)
- egl-1 (Programmed cell death activator egl-1)
- fln-1 (Calponin-homology (CH) domain-containing protein;FiLamiN (actin binding protein) homolog)
- stl-1 (Stomatin-like protein stl-1)
- snt-2 (Synaptotagmin 2)
- elo-2 (Long chain fatty acid elongase 2)
- slo-1 (BK channel;Calcium-activated potassium channel slo-1)
- tax-4 (Cyclic nucleotide-gated channel)
- egl-19 (Voltage-dependent L-type calcium channel subunit alpha)
- itr-1 (Inositol 1,4,5-trisphosphate receptor itr-1)
- unc-43 (Calcium/calmodulin-dependent protein kinase II association-domain domain-containing protein;Calcium/calmodulin-dependent protein kinase type II)
- deg-1 (Degenerin deg-1)
- osm-9 (Ion transport domain-containing protein)
- cav-2 (Caveolin-2)
- slo-2 (RCK N-terminal domain-containing protein)
- lag-2 (Protein lag-2)
- asp-4 (Aspartic protease 4)
- apx-1 (Anterior pharynx in excess protein 1;Delta-like protein;EGF-like domain-containing protein)
- nsy-4 (Clc-like protein)
- kin-1 (cAMP-dependent protein kinase catalytic subunit)
- glr-5 (GLutamate Receptor family (AMPA))
- madd-2 (E3 ubiquitin-protein ligase TRIM9)
- skn-1 (BZIP domain-containing protein;Protein skinhead-1)
- tir-1 (ADP-ribosyl cyclase/cyclic ADP-ribose hydrolase;NAD(+) hydrolase tir-1;Sterile alpha and TIR motif-containing protein 1)
- unc-9 (Innexin;Innexin unc-9)
- cmk-1 (Calcium/calmodulin-dependent protein kinase type 1)
- cst-1 (Serine/threonine-protein kinase cst-1 37kDa subunit)
- bli-3 (Dual oxidase 1)
- rab-3 (Ras-related protein Rab-3)
- trpa-1 (Ion transport domain-containing protein;Transient receptor potential cation channel subfamily A member 1 homolog)
- unc-1 (Band 7 domain-containing protein;Protein unc-1)
- nsy-1 (Mitogen-activated protein kinase kinase kinase nsy-1;mitogen-activated protein kinase kinase kinase)
- acd-1 (DEgenerin Like)
- lin-12 (lin-12/Notch intracellular domain)
- unc-2 (Voltage-dependent calcium channel type A subunit alpha-1)
- daf-11 (Receptor-type guanylate cyclase daf-11;guanylate cyclase)
- nlp-40 (Peptide P4)
- ncs-4 (EF-hand domain-containing protein)
- mel-11 (cGMP-dependent protein kinase interacting domain-containing protein)
- lfe-2 (Inositol-trisphosphate 3-kinase homolog)
- ocr-2 (Ion transport domain-containing protein)
- svh-2 (Tyrosine-protein kinase receptor svh-2)
- gar-3 (Muscarinic acetylcholine receptor gar-3)
- egl-30 (Guanine nucleotide-binding protein subunit alpha)
- inx-12 (Innexin-12)
- ced-9 (Apoptosis regulator ced-9)
- nmy-1 (Myosin-11)
- aex-2 (G-protein coupled receptor aex-2)
- ncs-5 (EF-hand domain-containing protein)
- dlk-1 (Mitogen-activated protein kinase kinase kinase dlk-1)
- duox-2 (NAD(P)H oxidase (H2O2-forming))
- ced-3 (Cell death protein 3 subunit p17)
- daf-16 (Forkhead box protein O)
- ets-4 (Transcription factor ets-4)
- glr-1 (Glutamate receptor 1)
- unc-40 (Netrin receptor unc-40)
- ncs-7 (EF-hand domain-containing protein)
- crt-1 (Calreticulin)
- odr-3 (Guanine nucleotide-binding protein alpha-17 subunit)
- ced-13 (uncharacterized protein)
- pbo-4 (Na(+)/H(+) exchanger protein 7)
- ipp-5 (inositol-polyphosphate 5-phosphatase;putative type I inositol 1,4,5-trisphosphate 5-phosphatase)
- shl-1 (BTB domain-containing protein)
- clp-9 (Calpain catalytic domain-containing protein;RanBP2-type domain-containing protein)
- bkip-1 (BK channel Interacting Protein)
- spe-8 (Spermatocyte protein spe-8)
- inx-19 (Innexin-19)
- mgl-3 (G-protein coupled receptors family 3 profile domain-containing protein)
- cav-1 (Caveolin;Caveolin-1)
- tax-2 (Cyclic nucleotide-binding domain-containing protein)
- unc-7 (Innexin;Innexin unc-7)
- unc-103 (Cyclic nucleotide-binding domain-containing protein;Potassium voltage-gated channel unc-103)
- mev-1 (Succinate dehydrogenase cytochrome b560 subunit, mitochondrial)
- smf-3 (NRAMP-like transporter smf-3)
- unc-68 (Ryanodine receptor)
- tra-3 (Calpain-5)

Gene list: calcium ion transport (GO:0006816)
